WAY-307217
Homo sapiens, Probes & Drugs

Targets (12):
- ALDH1A1 (aldehyde dehydrogenase 1 family member A1): biochemical pActivity 4.4
- AMPC: biochemical pActivity 6.0
- CYP1A2 (cytochrome P450 family 1 subfamily A member 2): biochemical pActivity 4.85
- CYP2C19 (cytochrome P450 family 2 subfamily C member 19): biochemical pActivity 5.5
- CYP2C9 (cytochrome P450 family 2 subfamily C member 9): biochemical pActivity 5.45
- CYP2D6 (cytochrome P450 family 2 subfamily D member 6 (gene/pseudogene)): biochemical pActivity 4.6
- CYP3A4 (cytochrome P450 family 3 subfamily A member 4): biochemical pActivity 4.75
- FBXO3 (F-box protein 3): biochemical pActivity 4.7
- HTT (huntingtin): biochemical pActivity 4.8
- LMNA (lamin A/C): biochemical pActivity 7.55
- MAPT (microtubule associated protein tau): biochemical pActivity 4.6
- RORC (RAR related orphan receptor C): biochemical pActivity 4.75
